microRNA set: HECTD4
Species: Homo sapiens
Database: miEAA, miRTarBase mature

microRNAs (3):
- hsa-miR-149-5p
- hsa-miR-296-3p
- hsa-miR-335-5p
